Organism: Escherichia coli K-12
Source: Gene Ontology annotations
Aspect: molecular function
Evidence codes: IBA biological aspect of ancestor; IDA direct assay; IEA electronic annotation

Genes annotated directly (1):
- folX: enables, IDA PMID:9651328; IEA; IBA

GO term: dihydroneopterin triphosphate 2'-epimerase activity
Catalysis of the reaction: 7,8-dihydroneopterin 3'-triphosphate = 7,8-dihydromonapterin 3'-triphosphate.
Identifier: GO:0008719
Synonyms: D-erythro-7,8-dihydroneopterin triphosphate 2'-epimerase activity
Parent terms: is a racemase and epimerase activity
